pancreatic agenesis 1
Drosophila melanogaster, Alliance of Genome Resources disease annotations

A pancreatic agenesis characterized by intrauterine growth retardation that has material basis in homozygous or compound heterozygous mutation in the PDX1 gene on chromosome 13q12.

Identifier: DOID:0061003
Synonyms: PAGEN1
Parent terms: is a autosomal recessive disease; is a pancreatic agenesis
Evidence codes: IEA electronic annotation

Associated genes (1):
- ind (intermediate neuroblasts defective): implicated via orthology, IEA based on PDX1 (Hsa)
